Organism: Caenorhabditis elegans
Source: singleCellBase
Tissue: Embryos

Markers, PMID 31488706 (2):
elt-1 elt-3

Cell type: Hypodermis and seam cells, Embryos
Papers: C. elegansA lineage-resolved molecular atlas of embryogenesis at single-cell resolution
